microRNA set: microspike assembly
Species: Homo sapiens
Database: miEAA, miRPathDB GO Biological process mature

microRNAs (7):
hsa-miR-29a-3p hsa-miR-17-3p hsa-miR-583 hsa-miR-762 hsa-miR-185-3p hsa-miR-1908-5p hsa-miR-663a
